HTR1E IDG GPCR ARCHS4 coexpression
Homo sapiens, Enrichr library ARCHS4 IDG Coexp

Set type: genes whose expression correlates most with the named gene across public RNA-seq samples
Resource: http://amp.pharm.mssm.edu/archs4

Genes (299):
GRIN1, DCAF12L1, NCS1, SLC12A5, HMX2, CEND1, RTN3, CA11, PSKH2, HSPA12A, CAMK2A, PRKCG, RAP2A, KCNC2, PRKAR1B, MAGEB3, RP11-665C16.1, ZNF69, EIF2S3, RP3-354N19.3, PACSIN1, DCAF4L1, GABRA1, OLFM1, AGKP1,
KIF5A, RP11-113C12.4, DAB1, CHST1, SYP, B4GALT7, WNT3, SNRPN, CCKBR, BRINP3, ACHE, YWHAZ, STX1A, CREG2, FAM163B, SLC6A7, CHRM1, ASPNAT, SLC22A17, GYPE, VSNL1, GSTA2, ACOT12, ATP1A3, HES6,
CHN1, SLC25A22, FAM120B, PRKCZ, GPR107, AC004985.12, NOXO1, AFP, MAPRE3, SCN2B, TMEM59L, PSD, EFNA2, RP11-460N20.7, FBXO2, ARSLP1, RAB2A, RP11-950K24.2, SCGN, PALM2AKAP2, LGI4, GABBR1, CLTRN, NGEF, C11orf87,
RP11-347C12.3, SYNPR, VWC2L, HCN1, DNAJC25, TMEFF2, KRT8P32, SLC2A3, PGM3, BRD7P4, DKK4, ST8SIA4, SNCB, HAPLN1, HPCAL4, CTXN3, KALRN, CTSV, LONRF2, LEAP2, GALNT16, TMOD2, ZNF587P1, BNIP3P17, ATP2B2,
SLC8A2, FZD5, CYP26A1, DLG4, SCAMP5, RIMS3, KCNJ4, TSPAN7, ANKRD46, GRIA2, MAGEB17, HAS2, GATA6, COL6A4P2, ALDH6A1, RP11-345J4.3, BMPR2, SYN1, EFCAB8, SLC39A10, RP11-255H23.2, SNAP25, IDS, S100A3, CELF4,
PHYHIP, GDI1, DRC1, CYMP, DNM1, RCC2P6, RFPL3, PCDH10, CALM1, EML4, DNAJC6, RAB6B, SOHLH1, DDN, ATAT1, DIO1, ZCCHC12, NAPB, RBFOX1, NCDN, VTN, CER1, AJAP1, TAFA4, ATL1,
PHF24, PLSCR2, MEPE, ATP1B2, MAP1A, PIGZ, NR2E3, ZNF534, KCNJ9, GSTA1, SLC17A7, GRM2, RP11-475I24.1, STX7, BRSK1, ADCY10, SEMA3E, SMLR1, SCN2A, NLGN3, DCUN1D1, PCDH20, KCNS2, LDB2, RAP1GAP,
PCDH7, APOA1, ADCY1, FAM234B, ERO1A, REEP1, FAIM2, BPIFA2, CPSF1P1, SAFB, CTC-260E6.9, DCPH1, TMEM130, GRM5, NPAS4, JAKMIP1, ITFG1, FRMPD4, BAG4, PPP2R2C, KCNA2, FMO1, AC124312.1, AK4, OPCML,
RTN1, APBB1, CPLX1, ATRNL1, AK5, PRKCE, CCDC81, PRR23D1, GFRA2, PTPN5, GTF2IP14, ARSL, PUDP, DIRAS1, CDK5, STXBP1, BRD7P1, RPH3A, VAMP2, NDRG4, KCNS1, LY6H, VDAC2, MDH1, OR52A1,
RAB17, LGI3, PRDX4, CCK, SCN8A, HTR1A, DSCAML1, DOCK3, PANX3, SLC6A17, CABP1, DLGAP1, CADM2, TBL1X, FGG, B4GALT4, WASF1, KCNA1, SYT1, AL049829.1, CALY, ADGRA1, RFPL2, DIRAS2, RAB3A,
ATP1B3, THSD7B, GRIN2A, SLC9A6, CRHR1, P3H2, APOA2, CTD-2528L19.4, PCDHGC5, RP5-972B16.2, PLCB1, DCAF4, BRINP1, PLA2G12B, RP11-758I14.3, RP11-447H19.4, SNPH, CTD-2207O23.12, GABRA5, SV2B, CALCR, HPCA, AC010150.1, B4GAT1, ZNF365,
IDH1, RIPPLY1, RHOBTB3, LL0XNC01-16G2.1, PRRT2, SYN2, DLG2, GRPR, KCNH1, YWHAZP7, CALM3, TLN2, HAND1, KIFAP3, TMEM37, SUSD4, KCNQ2, BSN, RP11-173M1.5, SLC4A10, FZD7, ASRGL1, RALYL, PEX5L
